GO term: inner dynein arm assembly
Species: Sus scrofa
Database: Gene Ontology annotations
Description: The aggregation, arrangement and bonding together of a set of components to form an axonemal dynein inner arm, an inner arm structure present on the outer doublet microtubules of ciliary and flagellar axonemes.
Identifier: GO:0036159
Synonyms: IDA assembly
Parent terms: is a axonemal dynein complex assembly
Aspect: biological process
Evidence codes: IBA biological aspect of ancestor; IEA electronic annotation

Genes annotated directly (1):
- DNAI3 (dynein axonemal intermediate chain 3): involved in, IBA

Genes annotated directly: involved in, IEA (7):
CCDC39, DNAAF1, DNAAF11, DNAAF6, DNAH2, DNAH3, DNAH7

Genes annotated directly: involved in, IBA; IEA (4):
DNAAF5, ZMYND10, DNAAF4, DNAH12
